regulation of blood vessel endothelial cell proliferation involved in sprouting angiogenesis (GO:1903587)
Homo sapiens, miEAA, GO Annotations indirect mature

microRNAs (103):
hsa-miR-101-3p, hsa-miR-103a-3p, hsa-miR-107, hsa-miR-1206, hsa-miR-1276, hsa-miR-1284, hsa-miR-1305, hsa-miR-132-3p, hsa-miR-140-5p, hsa-miR-144-3p, hsa-miR-1468-3p, hsa-miR-152-3p, hsa-miR-152-5p, hsa-miR-155-5p, hsa-miR-15a-5p, hsa-miR-15b-5p, hsa-miR-16-5p, hsa-miR-181c-3p, hsa-miR-186-5p, hsa-miR-192-5p, hsa-miR-195-3p, hsa-miR-195-5p, hsa-miR-196a-3p, hsa-miR-1976, hsa-miR-199a-3p,
hsa-miR-199b-3p, hsa-miR-203a-3p, hsa-miR-205-3p, hsa-miR-215-5p, hsa-miR-222-5p, hsa-miR-2278, hsa-miR-25-3p, hsa-miR-26b-3p, hsa-miR-302a-5p, hsa-miR-3122, hsa-miR-3129-5p, hsa-miR-3148, hsa-miR-3153, hsa-miR-32-5p, hsa-miR-3529-3p, hsa-miR-363-3p, hsa-miR-367-3p, hsa-miR-3671, hsa-miR-3686, hsa-miR-3691-3p, hsa-miR-376a-3p, hsa-miR-376b-3p, hsa-miR-3913-5p, hsa-miR-3927-3p, hsa-miR-3935,
hsa-miR-424-5p, hsa-miR-4291, hsa-miR-4310, hsa-miR-450a-1-3p, hsa-miR-451b, hsa-miR-4524a-5p, hsa-miR-4524b-5p, hsa-miR-4643, hsa-miR-4659a-3p, hsa-miR-4659b-3p, hsa-miR-466, hsa-miR-4668-5p, hsa-miR-4670-3p, hsa-miR-4729, hsa-miR-4789-3p, hsa-miR-495-3p, hsa-miR-497-5p, hsa-miR-5003-3p, hsa-miR-503-5p, hsa-miR-506-5p, hsa-miR-545-3p, hsa-miR-548c-3p, hsa-miR-548p, hsa-miR-5589-3p, hsa-miR-562,
hsa-miR-5688, hsa-miR-5695, hsa-miR-5697, hsa-miR-577, hsa-miR-582-5p, hsa-miR-600, hsa-miR-607, hsa-miR-6074, hsa-miR-627-3p, hsa-miR-646, hsa-miR-6504-3p, hsa-miR-6513-5p, hsa-miR-6733-5p, hsa-miR-6739-5p, hsa-miR-6831-5p, hsa-miR-6838-5p, hsa-miR-6853-3p, hsa-miR-7-1-3p, hsa-miR-7-2-3p, hsa-miR-708-3p, hsa-miR-7109-3p, hsa-miR-7157-5p, hsa-miR-759, hsa-miR-887-5p, hsa-miR-892c-5p,
hsa-miR-92a-3p, hsa-miR-92b-3p, hsa-miR-936
